VAMP3
Homo sapiens, miEAA, NPInter mature

microRNAs (100):
hsa-miR-19a-3p hsa-miR-1264 hsa-miR-524-3p hsa-miR-301a-3p hsa-miR-195-3p hsa-miR-449b-3p hsa-miR-518c-3p hsa-miR-607 hsa-miR-384 hsa-miR-620 hsa-miR-154-3p hsa-miR-527 hsa-miR-4311 hsa-miR-548c-3p hsa-miR-30b-3p hsa-miR-4263 hsa-miR-340-3p hsa-miR-4310 hsa-miR-300 hsa-miR-17-3p hsa-miR-593-3p hsa-miR-488-3p hsa-miR-1303 hsa-miR-381-3p hsa-miR-367-3p
hsa-miR-576-3p hsa-miR-891b hsa-miR-16-2-3p hsa-miR-369-3p hsa-miR-338-3p hsa-miR-155-3p hsa-miR-127-3p hsa-miR-629-3p hsa-miR-3192-5p hsa-miR-634 hsa-miR-4328 hsa-miR-144-3p hsa-miR-657 hsa-miR-548p hsa-miR-100-3p hsa-miR-30a-3p hsa-miR-506-3p hsa-miR-96-3p hsa-miR-133b hsa-miR-335-3p hsa-miR-577 hsa-miR-122-3p hsa-miR-624-3p hsa-miR-182-3p hsa-miR-583
hsa-miR-454-3p hsa-miR-4272 hsa-miR-802 hsa-miR-199b-3p hsa-miR-323a-3p hsa-miR-570-3p hsa-miR-590-3p hsa-miR-9-3p hsa-miR-2052 hsa-miR-30d-3p hsa-miR-422a hsa-miR-199a-3p hsa-miR-448 hsa-miR-518a-3p hsa-miR-146a-3p hsa-miR-124-3p hsa-miR-1179 hsa-miR-513a-3p hsa-miR-564 hsa-miR-708-3p hsa-miR-29a-3p hsa-miR-30e-3p hsa-miR-587 hsa-miR-3129-5p hsa-miR-379-3p
hsa-miR-877-3p hsa-miR-936 hsa-miR-2115-3p hsa-miR-378b hsa-miR-1226-3p hsa-miR-655-3p hsa-miR-330-3p hsa-miR-412-3p hsa-miR-3163 hsa-miR-3121-3p hsa-miR-15a-3p hsa-miR-1299 hsa-miR-1271-5p hsa-miR-1270 hsa-miR-103b hsa-miR-142-3p hsa-miR-133a-3p hsa-miR-130a-3p hsa-miR-1276 hsa-miR-520d-3p hsa-miR-374b-3p hsa-miR-4282 hsa-miR-19b-1-5p hsa-miR-188-3p hsa-miR-30c-1-3p
